Set: dna replication checkpoint
Species: Homo sapiens
Database: Harmonizome dataset GO Biological Process Annotations 2015
Description: A cell cycle checkpoint that prevents the initiation of nuclear division until DNA replication is complete, thereby ensuring that progeny inherit a full complement of the genome. (Gene Ontology, GO_0000076)
Link: http://amigo.geneontology.org/amigo/term/GO:0000076
Set type: biological process

Genes (13):
- CDC45 (cell division cycle 45)
- CDC6 (cell division cycle 6)
- CDT1 (chromatin licensing and DNA replication factor 1)
- CLSPN (claspin)
- DNA2 (DNA replication helicase/nuclease 2)
- HUS1 (HUS1 checkpoint clamp component)
- HUS1B (HUS1 checkpoint clamp component B)
- NAE1 (NEDD8 activating enzyme E1 subunit 1)
- RAD17 (RAD17 checkpoint clamp loader component)
- RAD9A (RAD9 checkpoint clamp component A)
- STRA8 (stimulated by retinoic acid 8)
- TICRR (TOPBP1 interacting checkpoint and replication regulator)
- TIPIN (TIMELESS interacting protein)
